GOBP_INFLAMMATORY_RESPONSE_TO_WOUNDING
Homo sapiens, MSigDB 2026.2.Hs, GO biological process

inflammatory response to wounding

Exact source: GO:0090594

Members (27):
ALOX5, CCR2, CD24, DSG2, EXTL3, F2R, GIT1, GRN, HIF1A, HMOX1, IL17A, IL33, IL6, MAPK9, MDK, MIR17, MIR21, NFKBIZ, PPARG, PTPN6, REG3A, SIGLEC10, STAT3, TGFB1, TLR3,
TLR4, TNF
